protein serine/threonine phosphatase activity
Macaca mulatta, Gene Ontology annotations

Catalysis of the reaction: protein serine phosphate + H2O = protein serine + phosphate, and protein threonine phosphate + H2O = protein threonine + phosphate.

Identifier: GO:0004722
Synonyms: serine/threonine specific protein phosphatase activity
Parent terms: is a phosphoprotein phosphatase activity
Child terms with annotated genes: calcium-dependent protein serine/threonine phosphatase activity (5); [pyruvate dehydrogenase (acetyl-transferring)]-phosphatase activity (2); RNA polymerase II CTD heptapeptide repeat phosphatase activity (13); MAP kinase serine/threonine phosphatase activity (2)
Aspect: molecular function
Evidence codes: IBA biological aspect of ancestor; IEA electronic annotation; ISS sequence or structural similarity

Genes annotated directly (1):
- PPM1F (protein phosphatase, Mg2+/Mn2+ dependent 1F): enables, IEA; IBA; ISS

Genes annotated directly: enables, IEA (50):
DUSP18, DUSP15, SH3BP1, PPP3CB, SSH2, PPP1CA, CTDSP2, LOC693756, PTEN, DUSP28, DUSP29, DUSP12, CTDSPL2, PDP1, BCKDK, PPP3CC, DUSP3, EPM2A, DUSP23, CDKN3, SSH3, SLC11A1, RIPK1, CPPED1, DUSP22,
SSH1, ATF6, SSU72, DUSP21, MTMR3, LCK, PPP3CA, CTDSPL, SKP1, PDP2, PTPMT1, DUSP10, RPAP2, DUSP8, TIMM50, DUSP19, MTMR4, PDXP, CTDSP1, DUSP26, A0A5F7ZIA4, PPA2, CTDP1, F7HB91, DUSP13B

Genes annotated directly: enables, IBA; IEA (22):
PP2D1 A0A1D5RJ78 PPP2CA PPEF2 CDC14C PPP2CB PPP4C PPM1N PHLPP2 DUSP6 LOC114675532 DUSP5 PPEF1 CDC14A UBLCP1 PHLPP1 PPTC7 CDC14B PPP5C PPM1E DUSP14 DUSP4

Genes annotated directly: enables, IEA; IBA (20):
- PPP1CC (protein phosphatase 1 catalytic subunit gamma)
- ILKAP (ILK associated serine/threonine phosphatase)
- PPM1A (protein phosphatase, Mg2+/Mn2+ dependent 1A)
- PPM1D (protein phosphatase, Mg2+/Mn2+ dependent 1D)
- PPM1H (protein phosphatase, Mg2+/Mn2+ dependent 1H)
- DUSP2 (dual specificity phosphatase 2)
- TAB1 (TGF-beta activated kinase 1 (MAP3K7) binding protein 1)
- DUSP1 (dual specificity phosphatase 1)
- PPM1B (protein phosphatase, Mg2+/Mn2+ dependent 1B)
- PPP6C (protein phosphatase 6 catalytic subunit)
- PPM1K (protein phosphatase, Mg2+/Mn2+ dependent 1K)
- PPM1L (protein phosphatase, Mg2+/Mn2+ dependent 1L)
- DUSP7 (dual specificity phosphatase 7)
- DUSP9 (dual specificity phosphatase 9)
- PPM1M (protein phosphatase, Mg2+/Mn2+ dependent 1M)
- PPM1G (protein phosphatase, Mg2+/Mn2+ dependent 1G)
- PGAM5 (PGAM family member 5, mitochondrial serine/threonine protein phosphatase)
- PPP1CB (protein phosphatase 1 catalytic subunit beta)
- PPM1J (protein phosphatase, Mg2+/Mn2+ dependent 1J)
- CTDNEP1 (CTD nuclear envelope phosphatase 1)

Shown not to apply (1):
- DUSP28 : enables, IBA

Further genes annotated to more specific terms (3):
PPA1 RPRD1A RPRD1B
